Organism: Canis lupus familiaris
Source: Gene Ontology annotations
Aspect: biological process
Evidence codes: IEA electronic annotation

Genes annotated directly (2):
- FCER1G (Fc epsilon receptor Ig): involved in, IEA
- SYK (spleen associated tyrosine kinase): involved in, IEA

GO term: serotonin secretion by platelet
The regulated release of serotonin by a platelet or group of platelets.
Identifier: GO:0002554
Parent terms: is a serotonin secretion involved in inflammatory response; is a establishment of localization in cell; is a exocytic process; part of platelet degranulation
